Gene list: SU-DHL-5
Species: Homo sapiens
Database: Harmonizome dataset COSMIC Cell Line Gene CNV Profiles
Set type: cell line
Association: gene-cell line associations by copy number variation of gene across cell lines
Measurement: copy number variation by microarray

High copy number (3):
- HLA-DRB1 (major histocompatibility complex, class II, DR beta 1)
- HLA-DRB6 (major histocompatibility complex, class II, DR beta 6 (pseudogene))
- HLA-DRB5 (major histocompatibility complex, class II, DR beta 5)

Low copy number (10):
- ZNF280A (zinc finger protein 280A)
- ZNF280B (zinc finger protein 280B)
- ELK2AP (ETS transcription factor ELK2A, pseudogene)
- LOC648691
- PRAME (PRAME nuclear receptor transcriptional regulator)
- GGTLC2 (gamma-glutamyltransferase light chain 2)
- POM121L1P (POM121 transmembrane nucleoporin like 1, pseudogene)
- BCR (BCR activator of RhoGEF and GTPase)
- MIR650 (microRNA 650)
- ADAM6 (ADAM metallopeptidase domain 6 (pseudogene))
